# carbohydrate transport (GO:0008643)

Organism: Homo sapiens
Source: miEAA, GO Annotations indirect mature

microRNAs (2):
hsa-miR-124-3p, hsa-miR-331-3p
